# TCF12 (transcription factor 12) (part 3 of 5)

Organism: Homo sapiens
Source: UniBind robust binding sites
Method: ChIP-seq peaks with a well-placed motif match, within 1000 bases of a transcription start site; from most of the collection's experiments

Genes with a site, most supported first, continued:
IGHVIII-38-1, NIPA1, NIPA2, CYFIP1, MKRN3, ENSG00000260232, SNRPN, SNORD116-4, UBE3A, ATP10A, MIR4715, GABRB3, AC127522.1, ENTREP2, ENSG00000259300, LCIIAR, TJP1, AC022613.2, FAN1, RNU6-466P, MTMR10, ENSG00000259720, TRPM1, LINC02352, KLF13,
OTUD7A, CHRNA7, SCG5, AC123768.5, SCG5-AS1, GREM1, FMN1, ENSG00000215296, EMC7, PGBD4, KATNBL1, SLC12A6, NOP10, NUTM1, LPCAT4, GOLGA8B, ENSG00000280396, ENSG00000259280, ENSG00000288808, LINC01852, SPRED1, TSLIG3B, RASGRP1, ENSG00000175779, LOC105370777,
ENSG00000259269, ENSG00000276107, GPR176-DT, BMF, BUB1B, ENSG00000137843, AC020658.5, INAFM2, CCDC9B, DISP2, ENSG00000289148, AC013356.3, RAD51, RAD51-AS1, RMDN3, RHOV, ENSG00000274798, ENSG00000251161, DLL4, CHAC1, ENSG00000259521, OIP5, NUSAP1, RTF1, LOC105370791,
MGA, MAPKBP1, JMJD7-PLA2G4B, JMJD7, AC020659.2, EHD4, PLA2G4E-AS1, GANC, RNU6-188P, STARD9, AC090510.4, TP53BP1, PDIA3, CATSPER2P1, ELL3, SERF2, SERINC4, ENSG00000262560, FRMD5, GOLM2, ENSG00000289277, TRIM69, SORD, AC051619.4, SHF,
GATM, AC025580.3, AFG2B, COXFA4L3, BLOC1S6, ENSG00000260170, SQOR, LOC105370802, SLC12A1, AC066612.2, FBN1, FBN1-DT, SECISBP2L, GALK2, DTWD1, FAM227B, SLC27A2, USP8, TRPM7, LOC128092252, SPPL2A, RPL32P30, AP4E1, ENSG00000273674, ENSG00000259378,
TIPE3, TMOD2, LYSMD2, TMOD3, MAPK6, MAPK6-DT, ENSG00000259712, AC023906.3, ENSG00000259709, GNB5, ENSG00000259577, MYO5C, MYO5A, ARPP19, ONECUT1, LOC101928499, RSL24D1, RAB27A, AC018926.1, CCPG1, PIERCE2, PYGO1, ENSG00000285805, MNS1, ZNF280D,
LINC03065, ENSG00000285253, TCF12-DT, HNRNPA3P11, ENSG00000260870, AC025271.3, AC025271.4, POLR2M, ALDH1A2, ENSG00000278513, MINDY2, MINDY2-DT, ENSG00000259353, ENSG00000259738, SLTM, RNF111, MIR2116, MYO1E, FOXB1, ENSG00000289162, AC009654.1, ANXA2, ENSG00000273721, RORA, AC009560.1,
ENSG00000259481, ENSG00000259564, C2CD4A, AC103740.2, TPM1, ENSG00000259498, RPS27L, RAB8B, APH1B, USP3, AC007950.2, USP3-AS1, SNX1, PPIB, LOC124900364, CSNK1G1, AC100830.2, AC100830.3, ENSG00000259635, AC013553.3, CLPX, PARP16, IGDCC3, HACD3, SLC24A1,
INTS14, MEGF11, SNAPC5, MIR4512, LCTL, SMAD6, SMASR, ENSG00000259347, SMAD3-AS1, SKOR1, SKOR1-AS1, PIAS1, ITGA11, CORO2B, ENSG00000271232, ANP32A, ENSG00000259286, NOX5, AC027088.2, GLCE, KIF23, KIF23-AS1, TLE3, AC009269.3, NR2E3,
CELF6, ENSG00000273025, HEXA, HEXA-AS1, ENSG00000260729, ARIH1, ENSG00000261423, BBS4, HIGD2B, ADPGK, ADPGK-AS1, NEO1, HCN4, NPTN, CD276, LOXL1, ISLR2, CCDC33-AS1, AC090826.2, UBL7, UBL7-DT, CLK3, AC100835.1, CSK, MIR4513,
ENSG00000261606, ULK3, COX5A, RPP25, SCAMP5, PRMT2IP, MAN2C1, ENSG00000260274, SIN3A, PTPN9, IMP3, ENSG00000246877, LOC101929408, UBE2Q2, ISL2, AC027243.1, AC027243.2, SCAPER, PSTPIP1, LINGO1, ENSG00000290666, TBC1D2B, DNAJA4, AC090607.4, ENSG00000259413,
PSMA4, CHRNA5, CHRNA3, CHRNB4, LOC646938, ADAMTS7, MINAR1, ZFAND6, ARNT2, ARNT2-DT, TLNRD1, ENSG00000277782, ENSG00000259461, LOC105370921, EFL1, RPS17, ENSG00000278013, ENSG00000284803, CPEB1, ENSG00000260836, AP3B2, WHAMM, HOMER2, TM6SF1, AC024270.5,
HDGFL3, ADAMTSL3, UBE2Q2P1, LINC00933, ENSG00000176700, ENSG00000291159, NMB, AC115102.1, SEC11A, ENSG00000286505, ENSG00000291212, AC021739.5, KLHL25, LOC124900360, AEN, ISG20, MFGE8, ABHD2, AC013565.3, MIR9-3HG, AC133637.2, MIR9-3, LOC105371031, RHCG, MESP1,
MESP2, AP3S2, ZNF710-AS1, U7, ENSG00000259685, SEMA4B, NGRN, ENSG00000275674, CRTC3, AC021422.1, LINC01585, BLM, CRTC3-AS1, LOC105370969, UNC45A, ENSG00000258665, CRAT37, ENSG00000289066, ST8SIA2, FAM174B, CHD2, ENSG00000289017, ENSG00000288991, ENSG00000257060, ENSG00000258754,
LETR1, ENSG00000259702, NR2F2-AS1, NR2F2, MIR1469, SCDAL, ENSG00000259275, AC022523.1, ENSG00000259424, IGF1R, LUNAR1, SYNM, ENSG00000259475, MEF2A, LYSMD4, ALDH1A3-AS1, PCSK6, AC090164.2, TARS3, HBQ1, LUC7L, ARHGDIG, MRPL28, PGAP6, RPL23AP5,
NME4, DECR2, RAB11FIP3, PIGQ, NHLRC4, WFIKKN1, METTL26, MCRIP2, RHBDL1, STUB1-DT, WDR24, Z92544.2, ENSG00000279255, CIAO3, CACNA1H, BAIAP3, TSR3, GNPTG, UNKL, CLCN7, ENSG00000280062, JPT2, MAPK8IP3, MRPS34, EME2,
MEIOB, MSRB1, TBL3, ENSG00000277602, GFER, SYNGR3, NHERF2, MIR1225, PKD1-AS1, RAB26, TRAF7, SNORD60, SNHG19, ENSG00000281010, DNASE1L2, AC009065.1, ABCA3, ABCA17P, CCNF, TEDC2-AS1, TBC1D24, AC106820.4, ATP6V0C, ENSG00000259784, AMDHD2,
MIR3178, PDPK1, KCTD5, ENSG00000279901, PRSS27, SRRM2, SRRM2-AS1, ELOB, AC092117.1, LOC101929566, FLYWCH1, KREMEN2, AC004233.3, ENSG00000289281, AC004233.2, CLDN9, TNFRSF12A, CLDN6, HCFC1R1, THOC6, LOC100128770, BICDL2, MMP25, LOC124900372, IL32,
AC108134.3, ZSCAN10, LOC124903629, ZNF205, AC108134.2, AJ003147.1, OR1F1, ZNF200, LINC00921, ENSG00000290183, ZNF263, TIGD7, ZNF75A, IFT38, DNASE1, CREBBP, LINC01569, ENSG00000288935, HMOX2, NMRAL1, CDIP1, MGRN1, DNAAF8, ANKS3, PPL,
SEC14L5, ALG1, AC007223.1, AC138420.1, METTL22, CARHSP1, CARHSP1-DT, USP7, USP7-AS1, HAPSTR1, LINC01177, ATF7IP2, AC027277.2, SOCS1, ENSG00000262703, LITAF, SNN, ZC3H7A, GSPT1, ENSG00000175604, AC007601.2, AC010333.3, CPPED1, SHISA9, AC003009.1,
ENSG00000262097, MRTFB, PARN, BFAR, NTAN1, NDE1, ENSG00000241067, ENSG00000279620, AC009152.1, AC009152.3, ENSG00000259929, ARL6IP1, ENSG00000260342, TMC7, ITPRIPL2, ENSG00000261427, TMC5, AC130456.4, TMC5-AS1, CRYM, METTL9, AC005632.3, OTOA, UQCRC2, AC092119.2,
PDZD9, SDR42E2, CDR2, CDR2-DT, ENSG00000280400, USP31, SCNN1G, GGA2, UBFD1, EARS2, PALB2, DCTN5, AC008870.1, PLK1, ERN2, AC012317.1, PRKCB, ENSG00000279202, CACNG3, RBBP6, LINC01567, TNRC6A, ENSG00000262587, LCMT1P1, AC133552.5,
GSG1L, XPO6, SBK1, CLN3, ENSG00000261832, RABEP2, ENSG00000260908, LOC101928215, LOC101928188, ENSG00000198106, ENSG00000289029, ENSG00000290680, KIF22, MAZ, AC009133.4, AC009133.2, PAGR1, MVP, ENSG00000238045, CDIPT, CDIPTOSP, AC120114.2, TAOK2, HIRIP3, INO80E,
DOC2A, TLCD3B, TBX6, YPEL3, YPEL3-DT, GDPD3, ZNF771, DCTPP1, SEPHS2, ZNF785, AC093249.2, ENSG00000260678, ENSG00000288983, SRCAP, SRCAP-AS1, MIR762HG, MIR4519, BCL7C, MIR762, AC135048.2, CTF1, FBXL19, FBXL19-AS1, ENSG00000261487, SETD1A,
AC135048.3, HSD3B7, AC135050.1, AC135050.4, ZNF646, VKORC1, ENSG00000255439, KAT8, AC135050.5, AC009088.3, PYCARD, PYCARD-AS1, TRIM72, AC026471.4, ARMC5, RUSF1, RUSF1-DT, AC074050.2, CLUHP3, RARRES2P6, AGGF1P4, VPS35, ORC6, MYLK3, ENSG00000260782,
GPT2, NETO2, ENSG00000260281, AC007494.2, SIAH1, LOC105371240, CNEP1R1, HEATR3, ENSG00000259843, ADCY7, BRD7, AC007493.2, NKD1, ENSG00000260249, AC007728.3, CYLD, CYLD-AS1, MIR3181, AC025810.1, LINC02128, SALL1, LOC105371256, CHD9NB, MPHOSPH10P1, ENSG00000261804,
AC007342.5, RBL2, AKTIP, IRX3, AC018553.2, ENSG00000245694, ENSG00000259725, IRX6, AC109462.1, LPCAT2, GNAO1, GNAO1-DT, MIR3935, AMFR, MT3, MT1M, MT1G, HERPUD1, CPNE2, ENSG00000260148, ARL2BP, PLLP, CX3CL1, POLR2C, DOK4,
CCDC102A, KIFC3, USB1, ZNF319, MMP15, CFAP20, ENSG00000260927, RNU6-269P, GINS3, AC009118.2, ENSG00000260186, NDRG4, SETD6, ENSG00000289004, CNOT1, SLC38A7, GOT2, ENSG00000245768, CDH8, AC012322.1, ENSG00000259846, CDH11, AC009055.2, ENSG00000246898, BEAN1,
TK2, AC010542.4, CMTM2, ENSG00000260650, CMTM3, CMTM4, NAE1, PDP2, RRAD, CES4A, ENSG00000289415, B3GNT9, FBXL8, ENSG00000265690, NOL3, E2F4, ELMO3, LRRC36, KCTD19, TPPP3, ZDHHC1, ATP6V0D1, ATP6V0D1-DT, AC027682.4, ACD,
PARD6A, EDC4, NRN1L, DPEP3, DPEP2, DUS2, DDX28, NFATC3, MIR6773, ESRP2, AC020978.4, SLC7A6, CDH3, CDH3-AS1, CDH1, RNA5SP429, TANGO6, ENSG00000271129, HAS3, UTP4, CHTF8, DERPC, VPS4A, CYB5B, LOC100420066,
NFAT5, MIR1538, NOB1, WWP2, EXOSC6, RN7SL279P, AARS1, DDX19B, DDX19A, DDX19A-DT, ST3GAL2, COG4, SF3B3, ENSG00000260156, VAC14, CMTR2, LOC102723786, CALB2, ENSG00000261348, MARVELD3, AC009097.2, AP1G1, ATXN1L, DHX38, TXNL4B,
ENSG00000280092, AC116667.1, PSMD7-DT, PSMD7, GLG1, ENSG00000270945, FA2H, ZFP1, AC009054.1, TMEM170A, ENSG00000261717, CHST6, ENSG00000291051, ENSG00000259992, AC009139.1, ADAMTS18, AC025284.1, WWOX, MAF, ATMIN, ENSG00000260213, MIR6504, ENSG00000279681, ENSG00000197943, MPHOSPH6,
ENSG00000261029, AC099506.3, OSGIN1, SLC38A8, MBTPS1, ENSG00000260018, HSDL1, DNAAF1, TAF1C, ATP2C2, MEAK7, KIAA0513, ENSG00000289551, LINC02139, GINS2, CLMB, LINC02135, ENSG00000268754, FENDRR, FOXF1, FOXC2, FOXL1, ENSG00000279142, ENSG00000260795, MAP1LC3B,
KLHDC4, ENSG00000260498, BANP, ENSG00000260420, AC134312.6, ZNF469, IL17C, CTU2, ENSG00000224888, CDT1, GALNS, TRAPPC2L, CBFA2T3, AC135782.3, CDH15, SLC22A31, AC092120.1, RNU6-430P, RPL13, ENSG00000200084, CPNE7, DPEP1, VPS9D1, ZNF276, FANCA,
SPIRE2, TCF25, AC092143.2, CENPBD1P, AFG3L1P, DBNDD1, DRC4, URAHP, TLCD3A, GLOD4, MRM3, NXN, TIMM22, MYO1C, SLC43A2, RILP, MIR22HG, AC099684.3, RTN4RL1, DPH1, HIC1, ENSG00000262810, LOC101927839, MNT, CCDC92B,
RAP1GAP2, CTNS, SHPK, ENSG00000262304, EMC6, TAX1BP3, NCBP3, CAMKK1, ATP2A3, UBE2G1, SMTNL2, PELP1, RPS12P29, PELP1-DT, ZMYND15, CXCL16, PLD2, ENSG00000230201, RN7SL784P, PFN1, CAMTA2, AC004771.3, ENSG00000262678, ZNF232-AS1, ZNF232,
ZNF594, ZNF594-DT, RABEP1, C1QBP, DERL2, MIS12, SMIM48, NLRP1, WSCD1, LOC105371509, PITPNM3, AC004706.1, MIR4520-1, MIR4520-2, ENSG00000274114, ENSG00000290366, ALOX12P2, SPICP3, BCL6B, ENSG00000289977, ENSG00000279812, DLG4, ACADVL, PHF23, ENSG00000262302,
CLDN7, YBX2, ACAP1, KCTD11, AC026954.3, NLGN2, TMEM256, ENSG00000262481, AC113189.1, CHRNB1, TNFSF12, TNFSF12-TNFSF13, TNFSF13, AC016876.3, EIF4A1, ENSG00000264772, CD68, FXR2, ATP1B2, TP53, WRAP53, KDM6B, CYB5D1, ENSG00000280046, RNF227,
KCNAB3, ENSG00000262730, ENSG00000275011, ENSG00000214999, ALOXE3, VAMP2, ENSG00000263620, SNORD118, MIR4521, BORCS6, CTC1, PFAS, RANGRF, ODF4, RPL26, ENSG00000263809, ENSG00000288750, MYH10, MFSD6L, PIK3R5, PIK3R5-DT, AC087501.2, CFAP52, STX8, USP43,
AC118755.2, AC005291.2, MYH2, SCO1, ADPRM, TMEM220, TMEM220-AS1, ENSG00000285220, MYOCD, ELAC2, MIR548H3, HS3ST3A1, AC005224.1, HS3ST3B1, ENSG00000230647, TEKT3, ENSG00000251537, AC005324.5, ADORA2B, NCOR1, PIGL, CENPV, ENSG00000239203, LRRC75A, AC104024.3,
MPRIP, AC104024.4, FLCN, ENSG00000264187, RASD1, ENSG00000273948, ENSG00000274836, RAI1, SREBF1, ENSG00000280198, GID4, ATPAF2, DRG2, MIEF2, PRPSAP2, EPN2-AS1, MFAP4, ENSG00000227078, RPS2P46, LOC105371574, ENSG00000290544, ALDH3A2, AC015726.1, SPECC1, SPECC1-DT,
AC004702.1, USP22, LINC01563, TMEM11, TMEM11-DT, MAP2K3, AC068418.1, LINC02693, LINC03146, NOS2, H3P41, ALDOC, BLTP2, PROCA1, RAB34, AC010761.2, AC010761.4, AC010761.5, FLOT2, AC024267.6, SEZ6, PIPOX, MYO18A, GIT1, ANKRD13B,
CORO6, AC104564.2, ENSG00000263370, AC104564.5, AC023389.1, EFCAB5, AC104984.1, ENSG00000266120, BLMH, CPD, AC005562.1, ENSG00000248121, ENSG00000290395, ADAP2, NF1, MIR4733HG, EVI2A, RAB11FIP4, MIR4724, MIR365BHG, LRRC37B, ENSG00000264300, RHOT1, LNCMB1, C17orf75,
PSMD11, CDK5R1, LOC105371734, MYO1D, MYO1D-DT, ENSG00000263435, AC024610.2, ASIC2, TMEM132E-DT, TMEM132E, ENSG00000264174, LIG3, NLE1, AC022916.1, ENSG00000289211, AC022706.1, ENSG00000267312, TAF5LP1, AP2B1, ENSG00000267592, RASL10B, TAF15, AC015849.2, 7SK, CCL3-AS1,
LOC105371749, LHX1-DT, AC243773.1, AC243773.2, AC243585.1, HNF1B, SRCIN1, MLLT6, AC006449.2, MIR4726, LOC105371762, CISD3, ENSG00000244086, PLXDC1, ENSG00000266101, CACNB1, RPL19, STAC2, ENSG00000265460, FBXL20, AC005288.1, PNMT, MIEN1, GRB7, IKZF3,
ORMDL3, LRRC3C, AC090844.2, GSDMA, MED24, RAPGEFL1, ENSG00000278918, TOP2A, KRTAP2-4, KRTAP4-4, KRTAP4-3, KRTAP29-1, KRT15, KRT19, ENSG00000278954, JUP, P3H4, FKBP10, ODAD4, CNP, NKIRAS2, DNAJC7, ZNF385C, KAT2A, RAB5C,
ENSG00000267261, ENSG00000267658, AC099811.5, STAT3, TUBG2, CNTNAP1, CCR10, EZH1, BECN1, PSME3, MIR6781, PTGES3L-AARSD1, RUNDC1, PTGES3L, RPL27, VAT1, RND2, DUSP3, ENSG00000261514, TMEM101, HDAC5, HROB, AC003102.1, ENSG00000288877, RUNDC3A,
RNU6-453P, SLC25A39, LOC124904009, FAM171A2, GPATCH8, MEIOC, ADAM11, EFTUD2, DNAAF19, GFAP, DCAKD, ACBD4, HEXIM2-AS2, ENSG00000233483, ENSG00000267278, MAP3K14, ENSG00000267446, ARHGAP27, ENSG00000291175, KANSL1, KANSL1-AS1, ENSG00000289729, WNT3, ENSG00000291209, ITGB3,
ENSG00000259753, EFCAB13, KPNB1, KPNB1-DT, TBKBP1, SCRN2, SP6, AC018521.3, SP2, ENSG00000264920, PNPO, ENSG00000234494, ENSG00000263798, PRR15L, CDK5RAP3, NFE2L1, NFE2L1-DT, CBX1, SNX11, HOXB-AS1, HOXB-AS3, HOXB3, ENSG00000239552, MIR10A, AC103702.1,
HOXB5, HOXB7, HOXB8, HOXB9, MIR196A1, ENSG00000244649, LINC03057, AC091179.1, TTLL6, ATP5MC1, UBE2Z, ENSG00000248278, IGF2BP1, ENSG00000251461, RNU6-826P, AC091180.5, AC091180.3, NGFR, NXPH3, SPOP, AC027801.1, AC027801.3, RNU6-1313P, DLX3, ITGA3,
PICART1, PPP1R9B, TMEM92-AS1, ACSF2, RSAD1, MYCBPAP, AC021491.1, SPATA20, CACNA1G, AC021491.3, AC005921.2, ANKRD40, AC005920.4, AC005920.1, AC005920.3, SPAG9, NME1-NME2, NME1, NME2, MBTD1, UTP18, CA10, ENSG00000263125, HLF, LOC101927389,
DGKE, C17orf67, MIR3614, TRIM25, AC015912.3, AKAP1, AKAP1-DT, LOC101927557, MSI2-AS1, CUEDC1, AC015813.4, AC015813.1, ENSG00000229590, TSPOAP1-AS1, SUPT4H1, RNF43, ENSG00000285897, ENSG00000290039, RNVU1-34, RAD51C, TEX14, IGBP1C, TRIM37, LOC124904039, ENSG00000278863,
DHX40, AC025048.1, CA4, USP32, PPM1D, BCAS3, RN7SL606P, AC005746.1, ENSG00000289926, TBX2, ENSG00000267280, LINC02875, TBX4, MRC2, LOC107985020, AC080038.2, MARCHF10-AS1, MARCHF10, MARCHF10-DT, TANC2, AC015923.1, AC005828.5, KCNH6, LIMD2, ENSG00000279369,
STRADA, SMARCD2, ERN1, ENSG00000289957, SNORD104, SNHG25, SNORA50C, ENSG00000281311, POLG2, SMURF2, LRRC37A3, RGS9, CEP112, PRKCA, ENSG00000289587, CACNG5, HELZ, ENSG00000266473, LOC124904047, NOL11, BPTF, RN7SL622P, AMZ2, AC005332.4, ENSG00000290793,
AC005332.1, SLC16A6, ARSG, MIR635, PRKAR1A, FAM20A, ABCA6, MAP2K6, ENSG00000267653, LINC01497, KCNJ2, KCNJ2-AS1, ENSG00000228639, LINC01152, SOX9-AS1, SLC39A11, CPSF4L, CDC42EP4, BTBD17, RNA5SP448, GPRC5C, AC064805.1, RAB37, NHERF1, ENSG00000266036,
MIR3615, NAT9, SLC38A12, USH1G, OTOP2, MRPL58, ATP5PD, KCTD2, SLC16A5, NT5C, ENSG00000279035, MIF4GD, MIF4GD-DT, AC011933.4, CASKIN2, TSEN54, LLGL2, SMIM5, SAP30BP-AS1, ITGB4, UNK, MIR4738, AC087289.5, TRIM47, MRPL38,
SRP68, GALR2, RNF157-AS1, UBALD2, PRPSAP1, SNHG16, AC015802.4, SNORD1B, SNORD1A, MXRA7, MIR636, SEC14L1, SNHG20, SCARNA16, MIR6516, SEPTIN9-DT, AC111182.1, AC111182.2, LOC112268198, ENSG00000267506, AC021683.6, LINC01987, TNRC6C, TMC6, TK1,
AFMID, BIRC5, TMEM235, ENSG00000279886, LINC01993, SOCS3, SOCS3-DT, RNU6-638P, USP36, TIMP2, C1QTNF1, C1QTNF1-AS1, CBX2, CBX8, AC100791.2, CBX4, AC100791.1, LINC01978, TBC1D16, EIF4A3, RNF213, AC120024.1, ENSG00000290024, NPTX1, ENSG00000280351,
BAIAP2, BAIAP2-DT, LMTK1, CEP131, NDUFAF8, AC027601.4, SLC38A10, TMEM105, RENO1, ENSG00000279692, MIR4740, ACTG1, AC139149.1, FAAP100, HGS, ARL16, AC139530.1, ENSG00000262660, MRPL12, SLC25A10, MCRIP1, ANAPC11, ALYREF, PCYT2, MAFG,
MILIP, AC145207.1, NOTUM, ASPSCR1, FASN, CCDC57, SLC16A3, MIR6787, AC132872.1, LINC01970, SECTM1, HEXD, OGFOD3, NARF, NARF-AS2, FOXK2, FN3K, TBCD, QTGAL, METRNL, USP14, THOC1, ENSG00000263884, AP000915.2, CLUL1,
TYMS, ENSG00000176912, ENOSF1, ENSG00000266575, ADCYAP1, ENSG00000265179, AP000894.3, LOC105371956, ENSG00000286975, SMCHD1, CBX3P2, LPIN2, MYL12B, MYL12-AS1, ENSG00000266373, ENSG00000177337, ZBTB14, EPB41L3, TMEM200C, LOC121725015, AP001021.3, L3MBTL4, ARHGAP28, ENSG00000266441, LAMA1,
PTPRM, ENSG00000266149, RAB12, MTCL1, GACAT2, NDUFV2, ENSG00000265257, ENSG00000288939, ANKRD12, NDUFV2-AS1, RNU2-27P, PPP4R1, ENSG00000263627, AP005271.1, AP006219.3, APCDD1, PIEZO2, ENSG00000263682, MIR7153, GNAL, CHMP1B, MPPE1, IMPA2, ENSG00000266955, ENSG00000289550,
TUBB6, PSMG2, SPIRE1, CEP76, AP005131.2, ENSG00000263748, SNRPD1, ABHD3, MIB1, GATA6-AS1, GATA6, AC091588.1, RIOK3, RMC1, LINC02958, TTC39C, CABYR, OSBPL1A, IMPACT, AC018697.1, ENSG00000264345, ZNF521, SS18, KCTD1, AC090206.1,
CHST9, MIR302F, DSC2, ENSG00000265888, DSG2, AC021549.1, B4GALT6, AC017100.1, RNF125, ENSG00000263917, GAREM1, NOL4, AC104985.1, AC104985.2, ENSG00000289867, ZNF397, ZSCAN30, ZNF271P, AC011815.1, ZNF396, RMP24, ENSG00000278986, ELP2, SLC39A6, ENSG00000288917,
FHOD3, TPGS2, KIAA1328, LOC101927879, LINC01902, AC087683.3, MLECP1, SETBP1-DT, SETBP1, ENSG00000280365, SLC14A1, EPG5, RNY4P37, ATP5F1A, ST8SIA5, ST8SIA5-DT, PIAS2, KATNAL2, SKOR2, AC102797.1, ENSG00000279367, SMAD2, SMAD7, DYM-AS1, DYM,
LIPG, MBD1, CXXC1, SKA1, MEX3C, POLI, ENSG00000277324, LOC105372126, ENSG00000267325, AC022031.1, AC027584.1, ENSG00000267146, AC027097.2, ATP8B1, AC105105.3, ENSG00000252284, ALPK2, MALT1, MALT1-AS1, ZNF532, ENSG00000224367, RAX, CCBE1, AC010776.3, RPLP0P12,
ENSG00000267620, MC4R, AC105094.1, ENSG00000260440, RNF152, TNFRSF11A, ZCCHC2, BCL2, KDSR, KDSR-DT, VPS4B, SERPINB7, HMSD, CDH7, DSEL, DSEL-AS1, AC005909.1, AC005909.2, CCDC102B, AC090337.2, DOK6, CD226, RTTN, LOC105372180, ENSG00000266304,
CBLN2, NETO1, ENSG00000263958, RN7SL401P, CYB5A, CNDP2, ZNF407, AC015819.2, PTGR3, ENSG00000264116, AC103808.1, ZNF516-DT, ENSG00000266256, AC027575.2, ENSG00000279433, MBP, AC123786.3, NFATC1, ENSG00000267409, CTDP1, CTDP1-DT, AC068473.5, AC021594.2, SLC66A2, HSBP1L1,
TXNL4A, RBFA, AC090360.1, ADNP2, ENSG00000282508, PLPP2, MADCAM1, TPGS1, ENSG00000266933, CDC34, BSG, ENSG00000267751, RNF126, AC004156.1, ELANE, KISS1R, WDR18, AC004528.1, TMEM259, RNU6-2, CNN2, ARHGAP45, SBNO2, STK11, FAM174C,
NDUFS7, DAZAP1, REEP6, PCSK4, ADAMTSL5, MEX3D, MBD3, REXO1, KLF16, AC012615.1, ADAT3, SCAMP4, MKNK2, AP3D1, OAZ1, ENSG00000273734, LINGO3, AC005258.2, TIMM13, SLC39A3, ENSG00000267001, SGTA, THOP1, ZNF554, ZNF555,
ZNF77, TLE6, TLE2, TLE5, GNA15-DT, NCLN, NFIC, FZR1, ZFR2, NMRK2, DAPK3, PIAS4, ZBTB7A, ANKRD24, EBI3, FSD1, STAP2, AC104521.1, SH3GL1, PLIN5, SEMA6B, TIPE1, MYDGF, MIR7-3HG, MIR7-3,
FEM1A, AC005523.1, PLIN3, KDM4B, PTPRS, TINCR, RPL36, HSD11B1L, MICOS13, DUS3L, NRTN, NDUFA11, VMAC, ENSG00000267314, ENSG00000267740, RANBP3, RANBP3-DT, ENSG00000284490, MLLT1, KHSRP, SLC25A23, CRB3, TUBB4A, AC008760.2, TRIP10,
GPR108, ENSG00000267952, ZNF358, MCOLN1, PNPLA6, ENSG00000268614, CAMSAP3, STXBP2, AC008763.1, RPS27AP19, TRAPPC5, PRR36, SNAPC2, TIMM44, AC010336.8, ELAVL1, CERS4, MARCHF2, HNRNPM, ENSG00000279827, ADAMTS10, ZNF426, ZNF426-DT, ZNF561, ZNF561-AS1,
ENSG00000266950, FBXL12, PIN1, PIN1-DT, OLFM2, ANGPTL6, EIF3G, DNMT1, MIR4322, ICAM5, ICAM4-AS1, ENSG00000167807, FDX2, TYK2, PDE4A, ATG4D, KRI1, AP1M2, SLC44A2, ILF3-DT, QTRT1, DNM2, MIR199A1, CARM1, YIPF2,
TIMM29, SMARCA4, LDLR, DOCK6, RGL3, ZNF653, ENSG00000267477, ZNF627, ZNF823, ZNF441, ZNF763, ZNF433-AS1, ENSG00000286098, ZNF433, ENSG00000257355, ZNF878, ZNF844, ZNF20, ZNF443, ENSG00000268870, ENSG00000196826, ZNF564, DHPS, ENSG00000285589, TRIR,
PRDX2, THSD8, RNASEH2A, RTBDN-AS1, MAST1, DNASE2, AC020934.2, MIR5695, ENSG00000267417, NFIX, TRMT1, NACC1, IER2, AC011446.3, ENSG00000267598, MRI1, C19orf53, AC008686.1, ZSWIM4, MIR27A, MIR23A, MIR24-2, BRME1, CC2D1A, RFX1,
AC022098.4, MISP3, MIR1199, ENSG00000141858, PRKACA, ADGRL1, AC011509.3, ENSG00000266913, PKN1, GIPC1, ADGRE2, SYDE1, ENSG00000268564, HACL2, EPHX3, BRD4, WIZ, RAB8A, HSH2D, EPS15L1, CHERP, AC008764.6, AC008764.5, MED26, ENSG00000141979,
SMIM7, ENSG00000268790, NWD1, HAUS8, OCEL1, ANKLE1, ABHD8, CCDC194, TMEM221, AC010319.5, PGLS, PGLS-DT, UNC13A, RPL18A, CCDC124, KCNN1, ARRDC2, ENSG00000273654, IFI30, RAB3A, AC005759.1, PDE4C, CIST1, IQCN, JUND,
MIR3188, PGPEP1, SSBP4, ISYNA1, UBA52, REX1BD, KLHL26, UPF1, GDF1, CERS1, SUGP2, ARMC6, ENSG00000064489, RFXANK, ENSG00000213999, BORCS8, ENSG00000259242, LPAR2, GMIP, ZNF101, ZNF253, ZNF93, ZNF682, ZNF486, ZNF737,
ZNF626, ENSG00000269110, BNIP3P25, ZNF708, LINC00664, AC074135.2, ENSG00000279425, AC006504.1, LINC00662, LINC02987, AC005394.1, ENSG00000283403, LOC100420587, ENSG00000267799, PLEKHF1, AC008798.2, ZNF536, AC005597.1, ENSG00000267760, TSHZ3, ENSG00000267662, ZNF507, DPY19L3, DPY19L3-DT, PDCD5,
SLC7A9, RHPN2, ENSG00000267714, CEBPA, CEBPA-DT, CEBPG, PEPD, KCTD15, ENSG00000277013, ENSG00000289539, RN7SL150P, LSM14A, GARRE1, GPI, UBA2, LOC124904695, WTIP, ENSG00000269811, ENSG00000279971, ZNF792, HPN, LOC124904701, LGI4, FXYD7, FXYD5,
LSR, AC002128.2, LINC01531, DMKN, TMEM147, TMEM147-AS1, AD000090.1, ZBTB32, KMT2B, AF038458.2, WDR62, THAP8, ENSG00000280023, TBCB, POLR2I, ENSG00000279504, ZNF146, ZNF565, LINC00665, ZFP82, ZNF566, ZNF566-AS1, ZNF529, ZNF529-AS1, ZNF461,
ZNF790-AS1, ZNF829, ZNF568, ZNF420, AC010632.1, LINC01535, ZFP30, ZNF607, ENSG00000267552, SIPA1L3, WDR87, AC008395.1, DPF1, PPP1R14A, SPINT2, C19orf33, KCNK6, AC005625.1, GGN, SPRED3, TSLIG3C, MAP4K1-AS1, HNRNPL, AC011455.1, FBXO27,
ACP7, PAK4, GMFG, SAMD4B, AC011445.2, ENSG00000288919, MIR4530, PLEKHG2, TIMM50, SELENOV, DYRK1B, PSMC4, ZNF780A, AC005614.1, ENSG00000269749, TTC9B, CCNP, HIPK4, LTBP4, ITPKC, SNRPA, ACTMAP, EGLN2, CYP2S1, AXL,
HNRNPUL1, CCDC97, LOC105372401, TGFB1, TMEM91, AC011462.4, DMAC2, ARHGEF1, POU2F2, ENSG00000254887, MIR4323, DEDD2, GSK3A, ENSG00000279539, PAFAH1B3, PRR19, MEGF8, ENSG00000213904, AC011497.1, RNU4-60P, CD177, ZNF575, IRGQ, ZNF576, SRRM5,
ZNF428, ZNF283, ZNF45, ZNF155, ZNF225-AS1, ZNF225, ZNF233, ZNF235, ZNF180, MIR4531, CEACAM16-AS1, MIR8085, CBLC, BCAM, NECTIN2, TOMM40, ENSG00000267282, APOE, GEMIN7, ENSG00000267348, PPP1R37, TRAPPC6A, BLOC1S3, PPP1R13L, POLR1G,
RTN2, PPM1N, VASP, EML2, MIR330, EML2-AS1, ENSG00000267395, DMPK, SYMPK, FOXA3, MYPOP, PGLYRP1, LOC105372424, ENSG00000269151, PNMA8B, DACT3, PRKD2, STRN4, FKRP, AC008622.2, ENSG00000269014, AP2S1, ARHGAP35, NPAS1, TMEM160,
MIR3190, MIR3191, BBC3, LOC124904731, CCDC9, AC008532.1, DHX34, ENSG00000288827, SLC8A2, BICRA, AC010519.1, BICRA-AS2, ENSG00000278999, NOP53, SELENOW, PLA2G4C-AS1, PLA2G4C, AC011466.1, CARD8, CARD8-AS1, ZNF114, ENSG00000268186, ODAD1, EMP3, TMEM143,
KDELR1, CYTH2, LOC105372430, LMTK3, SACK1E, SEC1P, CA11, FUT1, FGF21, LOC105372432, BCAT2, HSD17B14, PPP1R15A, AC026803.1, BAX, AC026803.2, SAXO3, CGB7, ENSG00000283251, KCNA7, SNRNP70, PPFIA3, AC011450.1, GFY, MIR150,
PRR12, RRAS, BCL2L12, IRF3, PRMT1, ADM5, TBC1D17, AKT1S1, MYH14, KCNC3, ENSG00000142539, SPIB, MYBPC2, GARIN5A, EMC10, ENSG00000268518, ENSG00000289950, SYT3, SHANK1, C19orf48P, KLK15, LOC105372441, AC011473.3, ENSG00000268267, ENSG00000269388,
LINC01530, HAS1, ZNF577, ZNF649-AS1, ZNF613, ZNF615, ZNF432, AC011468.5, ZNF701, ZNF321P, ZNF160, ENSG00000291131, ENSG00000290987, ZNF761, TPM3P9, CACNG8, NDUFA3, OSCAR, PRPF31, TFPT, TMC4, TTYH1, LENG9, EPS8L1, PPP1R12C,
AC010327.8, TNNT1, ENSG00000267110, DNAAF3, LOC124904795, SYT5, AC010327.5, AC010327.7, TMEM86B, PPP6R1, HSPBP1, KMT5C, IL11, ISOC2, ENSG00000279063, ZNF628, ENSG00000269859, NAT14, SSC5D, SBK2, ZNF579, ZNF524, FIZ1, ZNF865, ZNF581,
ZNF580, CCDC106, ENSG00000242411, ZNF582, ZNF582-DT, ZFP28, ZFP28-DT, ZNF805, ENSG00000268723, ZIK1, ZNF211, ZNF671, ZNF587B, ZNF814, ENSG00000288830, ZNF135, ZSCAN18, LOC124904784, ZNF274, ZNF544, ENSG00000283515, ZSCAN22, LOC105372480, ZNF497, ENSG00000268230,
ENSG00000269054, RPS5, MIR4754, ZNF324B, RNU6-1337P, SLC27A5, AC012313.9, TRIM28, RN7SL525P, FAM110C, SH3YL1, ACP1, ALKAL2, SNTG2, SNTG2-AS1, PXDN, ENSG00000288786, EIPR1, ADI1, LOC124907725, AC010907.2, COLEC11, ENSG00000289136, DCDC2C, AC010907.1,
SOX11, ENSG00000224128, AC108025.1, LOC112268411, MIR7158, AC017053.1, ENSG00000236172, RSAD2, CMPK2, ENSG00000290050, ENSG00000290092, AC007463.1, ENSG00000289191, ENSG00000236008, KIDINS220, MBOAT2, ENSG00000290023, AC093904.1, ASAP2, IAH1, ADAM17, ENSG00000271855, YWHAQ, LOC105373418, ENSG00000243491,
TAF1B, ENSG00000289033, KLF11, LOC101929691, NOL10, RN7SL832P, AC092687.2, ATP6V1C2, KCNF1, LOC105373429, E2F6, GREB1, NTSR2, LOC100506405, LPIN1, MIR3681HG, TRIB2, LOC100506474, LRATD1, DDX1, GACAT3, AC130710.1, CYRIA, VSNL1, SMC6,
GEN1, KCNS3, ENSG00000287881, RDH14, OSR1, LINC00954, MATN3, ENSG00000223734, SDC1, PUM2, AC012065.1, HS1BP3, AC012506.2, ENSG00000235497, ENSG00000224361, ATAD2B, UBXN2A, FKBP1B, SF3B6, FAM228B, CENPO, PTRHD1, DNAJC27, DNAJC27-AS1, EFR3B,
POMC, DNMT3A, ASXL2, RAB10, ENSG00000286707, SELENOI, ADGRF3, SLC35F6, CENPA, DPYSL5, AGBL5-AS1, AGBL5, OST4, EMILIN1, KHK, SLC5A6, ATRAID, CAD, TRIM54, GTF3C2, GTF3C2-AS2, EIF2B4, SNX17, PPM1G, KRTCAP3,
IFT172, CCDC121, GPN1, LINC01460, LOC105374378, FOSL2, FOSL2-AS1, AC074011.1, LOC100505774, TRMT61B, CLIP4, LBH, LCLAT1, GALNT14, MEMO1, DPY30, ENSG00000288937, SPAST, SLC30A6, SLC30A6-DT, BIRC6, LOC100271832, LTBP1, RASGRP3, FEZ2,
VIT, EIF2AK2, PRKD3-DT, ENSG00000289545, LINC03063, ENSG00000290100, ATL2, LINC02613, DHX57, MORN2, ARHGEF33, LOC375196, TMEM178A, THUMPD2, ENSG00000289013, SLC8A1, ENSG00000288992, LINC01914, LOC107985876, AC010883.3, PLEKHH2, C1GALT1C1L, ENSG00000224637, PPM1B, ENSG00000273106,
ENSG00000285542, ENSG00000277311, ENSG00000276229, ENSG00000276048, LINC01833, ENSG00000274547, ENSG00000276670, AC093702.1, AC017006.1, TTC7A, MCFD2, AC093732.1, BCYRN1, EPCAM, ENSG00000234690, MSH2, KCNK12, MSH6, NRXN1, NRXN1-DT, ERLEC1, ENSG00000115239, PSME4, ACYP2, CIMIP6,
RPS27A, CLHC1, MTIF2, PPP4R3B-DT, PPP4R3B, VRK2, AC068193.1, FANCL, AC007250.1, AC007100.1, BCL11A, REL, REL-DT, PUS10, PEX13, AHSA2P, XPO1, CCT4, B3GNT2, TMEM17, AC092155.1, EHBP1-AS1, OTX1, AC012368.1, LGALSL,
ENSG00000223935, AFTPH, ENSG00000260101, ENSG00000226756, ENSG00000288986, SLC1A4, CEP68, LINC02245, RAB1A, SPRED2, AC012370.1, LOC105369167, LINC03050, MEIS1, MEIS1-AS2, ENSG00000232046, PPP3R1, AC017083.1, CNRIP1, APLF, FBXO48, PROKR1, LINC01890, MIR3126, RNU6-1216P,
GFPT1, AAK1, GMCL1, PCBP1-AS1, PCBP1, AC016700.3, LINC01816, TIA1, PCYOX1, TIMCC, AC022201.2, TGFA, ADD2, FIGLA, LINC01143, VAX2, ENSG00000277764, RN7SL160P, TEX261, LOC105374796, ENSG00000258881, DYSF, ENSG00000289327, ENSG00000289615, SPR,
EMX1, SMYD5, PRADC1, CCT7, FBXO41, EGR4, LOC112268419, DGUOK-AS1, TET3, ENSG00000257800, BOLA3, BOLA3-DT, MTHFD2, AC073263.2, SLC4A5, WDR54, ENSG00000159239, C2orf81, WBP1, MOGS, AC005041.5, TTC31, CCDC142, PCGF1, TLX2
